Organism: Homo sapiens
Source: ChEA3 tissue library, prostate
Content: genes co-expressed with the factor in samples of this tissue

Co-expressed genes (300):
WDFY3, TNRC6B, KMT2C, UTRN, BLTP1, CHD6, AFF1, HMBOX1, MPDZ, TET2, ZNF417, SBF2, LRCH3, UTY, ATXN2, ZNF407, NCOR1, ZNF649, BIRC6, MAML3, MBD5, HERC1, MAGI1, ZNF808, TAF1,
GARNL3, VPS53, KMT2A, KANSL1, SMG1P1, INO80D, CHD9, EP300, MYO9A, CPLANE1, ZNF483, BPTF, RP11-124L9.2, NBEA, PARD3B, SPDYE16, RREB1, ARID1B, ZNF236, CDKL5, ZNF841, TSC1, SMARCA2, SPDYE5, HOOK3,
SCAF8, RP11-274B21.1, NFAT5, ATXN7, TAOK1, ZNF141, ATXN7L1, BAZ2B, TULP4, UBN2, ZNF586, ZNF814, ERCC6L2, LRRC37A2, NCOA2, KALRN, ZNF264, REV3L, ANKRD36, ZNF609, USF3, ZNF160, MGA, LRRC37A3, PHF21B,
ZNF577, ZNF493, LONP2, ZNF445, RP11-188C12.2, CFLAR, ZNF549, ZNF91, SMAD2, SETBP1, RBM33, ATG2B, CCDC125, OPHN1, DOP1B, SPDYE1, BRAF, PAPPA, PLEKHM3, DIP2A, SHPRH, ZNF460, CARINH, GRK3, ZNF280D,
GARRE1, ARHGEF38, WDR27, AHI1, BMS1P1, PIGL, KAT6A, ZNF587B, TBCK, SMG1P3, GUSBP2, USP34, EPC1, AKAP13, FAM120B, SORBS2, IRGQ, POLR1HASP, TTC6, CC2D2A, MRTFB, RP11-252A24.2, ZNF506, ALMS1, ZNF782,
ZNF431, KIAA1217, TAB3, MECP2, ZNF532, CDK12, ADGRV1, FBXL20, LATS1, RGPD5, DMXL1, CCSER1, ZNF562, ASH1L, ATF7, FAM241A, ZNF470, SETD2, RALGPS1, CHD2, SON, CRYBG3, HECTD4, LPP, ZNF891,
POLR2J3, PHC3, ZFP14, CSPG4P12, ZNF606, SMG1, CLMN, AFDN, ARL17B, CCDC144BP, RBM47, RASEF, CHST12, SASH1, ATXN1, RP11-174O3.3, ACOT11, N4BP2, TIAM2, RALGAPA1, KMT2E, NPIPB4, ZNF440, DMD, SPDYE2,
ZNF875, WTIP, AP000347.2, ZNF382, SECISBP2, UNC80, LIG3, ZNF611, HLA-L, ZKSCAN1, ZNF621, PATJ, ITPR1, ATP9B, ZNF552, ZNF507, RAB11FIP1P1, KDM5D, DIP2C-AS1, MAGI2, TNRC6C, RGPD8, HELZ, GTF2IP7, ZNF587,
GTF2IRD2, TP53BP1, MED13L, ARHGEF7, NOPCHAP1, TET1, ZNF333, ASTN2, SMG6, NFIB, TRIM56, POTEI, ZNF292, ATXN3, CBFA2T2, LRRC37A4P, L3MBTL1, ZNF154, KIF13B, TSHZ2, R3HDM2, GK5, FAM193A, CA5B, CENPC,
YLPM1, NKTR, C2CD3, ZNF334, NBPF9, LRRC37B, USP49, ZBTB20, ZNF793, NAIP, THADA, RP11-308D16.2, ZNF345, TTC3, ABCA9, ZBTB16, RPAP2, CATSPER2, NHSL2, MON2, RP11-1023L17.1, DIAPH2, DOCK4, MLYCD, BOD1L1,
ZNF708, TMEM212, EHMT1, DYRK1A, REL, SETX, LONRF2, APBA1, BRWD1, ZNF451, ERC1, CNKSR3, RGPD6, AC009060.1, RSKR, ANKRD36B, RAPGEF2, HIPK2, SLC22A5, CFAP70, MAPKAPK5, LRP2BP, FRK, DPY19L3, AAK1,
EVC, SPDYE15, ERVW-1, AC073333.1, STAG3, SMG1P7, ZMAT1, ZSCAN30, ENOSF1, HELB, DPY19L2P2, AASS, FGF13, NCOA6, ATAD2B, TCAF2, DLGAP1, DOP1A, NPHP3, MDM4, TTBK2, RP11-9J18.1, HERC2P9, RNF213, EPB41L4A

Transcription factor: ZNF462 (zinc finger protein 462)
